# Hif3a (hypoxia inducible factor 3, alpha subunit)

Organism: Mus musculus
Source: DoRothEA, low-confidence levels D and E
Confidence scale: A (highest, curated) to E (lowest, predicted from motifs or co-expression)

Confidence E, positive mode of regulation (502):
1700025G04Rik, 4933405L10Rik, A530016L24Rik, Aass, Abat, Abca5, Abca6, Abca9, Abhd17c, Acacb, Acadl, Acr, Acsm2, Acsm3, Acsm5, Adamts15, Adarb2, Adcy2, Adcy5, Adcyap1r1, Add1, Adgrf5, Adh1, Adhfe1, Adprs,
Adra1b, Adra2b, Adra2c, Aff2, Aff3, Agfg2, Agtr1a, Agtr1b, Akna, Aldh18a1, Aldh1l1, Aldh2, Aldh6a1, Alkal2, Alox8, Angpt4, Angptl1, Anks1, Anpep, Antxr2, Antxrl, Aox1, Apbb2, Apcdd1, Apol10a,
Apol10b, Apol11a, Apol11b, Apol9a, Apol9b, Aqp7, Arf4, Arfgap2, Arhgap10, Arhgap6, Armc12, Arrdc2, Arsk, Asb13, Ascc1, Atoh8, Atosa, Atp1a2, Baiap2, Bcat2, Bmal2, Btnl9, C6, Ca13, Cab39l,
Cacna1h, Cacna1i, Cacnb2, Calcoco2, Carnmt1, Casp1, Castor1, Cav1, Cavin2, Cbs, Cbx7, Ccdc178, Ccdc188, Ccdc68, Ccn5, Ccnd3, Cd300lg, Cd44, Cdh20, Cdkn1c, Celf2, Ces4a, Cflar, Chst3, Chst7,
Cilp, Ckap4, Ckb, Clmn, Cnr1, Cntfr, Cntnap3, Col5a3, Coq10a, Coro6, Cpm, Crispld2, Cspg4, Cttnbp2, Cyp4a10, Cyp4a30b, Cyp4a31, Cyp4a32, Cyp4b1, Daam2, Dctpp1, Dennd3, Dennd6a, Dgcr6, Dgkg,
Dhtkd1, Dio3, Dkk1, Dnajc5g, Dock9, Dync1i1, Dync2h1, Eef2k, Efemp1, Efhd1, Eif4e, Eln, Emilin3, Emp2, Epas1, Epha4, Ephb6, Etl4, Etnk2, Eva1a, Eva1c, Extl1, Ezh1, F3, Fam107a,
Fam107b, Fam221a, Fbxl7, Fbxo31, Fbxo32, Fgf22, Fibin, Fjx1, Fkbp5, Flvcr2, Fmc1, Fmo2, Fmo5, Foxo1, Fxyd1, Fzd4, Galnt1, Galnt15, Galnt17, Gars1, Gata2, Gcdh, Gdf10, Gfod1, Ggt5,
Glp2r, Golga7b, Gpbar1, Gpc4, Gpihbp1, Gpr17, Gpx3, Greb1l, Gsn, Gtf2ird2, H13, Hand2, Hapln2, Hc, Hif1a, Hoga1, Hp, Hpcal4, Hprt1, Hrc, Hrct1, Hs6st3, Hspa5, Hspb6, Ica1l,
Igfbp5, Igfbp6, Il16, Ing5, Inmt, Inpp5a, Inpp5k, Insr, Ip6k3, Irak3, Itga10, Izumo4, Jade1, Jak2, Jph2, Kcna5, Kcnb1, Kcnh2, Kcnip3, Kdelr2, Kif17, Klf15, Klf9, Klhl26, Lama2,
Lamb1, Lamb2, Lap3, Laptm4b, Lcn10, Lcn6, Ldb3, Ldhd, Lgi4, Lgr6, Lifr, Lims2, Litaf, Lmnb2, Lmo3, Lmod1, Lnx1, Lonrf1, Lpin3, Lrp1b, Mamdc2, Man2b2, Maoa, Map1b, Map2k3,
Map3k6, Marchf3, Matn3, Mccc1, Mertk, Methig1, Mettl24, Mex3a, Mfge8, Mims1, Mlxipl, Mlycd, Mpp2, Mpp3, Mrpl17, Msantd3, Mt3, Mtmr14, Mtmr4, Mtss1, Myl3, Myo7b, Ncoa3, Ndrg2, Necab3,
Nek6, Nexn, Nherf2, Nid1, Nkd1, Nopchap1, Npr1, Nrbp2, Nrg2, Ntrk3, Nudt16, Nudt16l2, Obsl1, Olah, Olfm1, Omd, Osr2, Pak3, Palld, Panx1, Papln, Pcdh19, Pde2a, Pdia3, Pdk4,
Pdzrn4, Pear1, Per1, Phyhd1, Pick1, Pid1, Pik3r1, Pkhd1l1, Pla2g5, Plaat5, Plau, Plcxd3, Plekhf1, Plin4, Plin5, Plxnb1, Pnmt, Pnpla7, Pole, Pparg, Ppil1, Ppm1k, Ppm1l, Ppp1r12c, Ppp1r14a,
Ppp1r16b, Ppp1r1b, Prcd, Prdm11, Prelp, Prkag2, Prodh, Prx, Pth1r, Ptprb, Ptprg, Ptprm, Ptprs, Pum3, Pycr1, Rab38, Rai2, Ramp2, Ranbp3l, Rapgef3, Rasal2, Rasgrp2, Rasl10b, Rasl11a, Rassf4,
Rcan2, Rcc2, Relb, Rere, Rexo2, Rgr, Rhbdf1, Rhob, Ripor3, Rnf115, Rnf125, Rnf157, Rnf19b, Rpgr, Rps6ka2, Rras, Runx1, Rxra, Samhd1, Scn3a, Scn4a, Scn7a, Scnn1b, Sdr9c7, Sec24d,
Selenbp1, Selenbp2, Serp1, Serpine2, Sesn1, Sfrp5, Sft2d1, Sgf29, Sh3d19, Sh3pxd2b, Shisa6, Skor1, Slc16a1, Slc16a12, Slc1a7, Slc24a4, Slc25a18, Slc25a42, Slc29a2, Slc35f1, Slc38a11, Slc43a1, Slc45a1, Slc48a1, Slc4a3,
Smarcd2, Smoc1, Smtnl2, Snai2, Snta1, Soat2, Sorbs1, Sox13, Sox4, Spaar, Sparcl1, Spata6, Speg, Sphk2, Spock1, Srpx, Ssh2, St6galnac1, Stard8, Steap1, Stox1, Stt3a, Sun2, Susd5, Suv39h1,
Sybu, Syce2, Syn2, Syn3, Synpo2, Sytl4, Tacc1, Tal1, Tars1, Tbx15, Tcap, Tceal1, Tceal3, Tceal5, Tceal6, Tent5b, Tgfbi, Tgfbr3, Thra, Tifa, Timp3, Timp4, Tinagl1, Tldc2, Tle3,
Tln2, Tmed9, Tmem100, Tmem132c, Tmem150c, Tmem204, Tmem213, Tmem217, Tmem252, Tmem59l, Tmigd3, Tmt1a, Tmt1a2, Tmt1a3, Tns1, Tns2, Tob2, Togaram2, Tox2, Tpm1, Tpo, Traf3, Trarg1, Trhde, Trnp1,
Tsc22d3, Tsku, Tspan14, Tspan8, Tspyl2, Ttll6, Tubb5, Uchl3, Uchl4, Ushbp1, Usp54, Vcp, Vipr1, Vit, Vwf, Vxn, Wasf3, Wdr19, Wnt6, Ypel1, Zbtb16, Zbtb8a, Zfp362, Zfp9, Zhx3,
Znrf2, Zp1
